Organism: Homo sapiens
Source: Harmonizome dataset HMDB Metabolites of Enzymes
Set type: metabolite
Association: protein-metabolite associations by manual literature curation
Measurement: association by literature curation

Genes (34):
APOA1, APOA4, APOA5, APOB, APOC3, APOE, CD36, CEL, CES1, CETP, CPT1A, CPT1B, CPT2, DGAT1, DGAT2, LIPA, LIPC, LIPE, LIPF, LIPG, LPL, MGLL, MOGAT1, MOGAT2, MOGAT3,
MTTP, P4HB, PLB1, PNLIP, PNLIPRP1, PNLIPRP2, PNPLA3, PNPLA4, SLC27A1

Set: TG(18:3(6Z,9Z,12Z)/20:4(8Z,11Z,14Z,17Z)/18:4(6Z,9Z,12Z,15Z))
Link: http://www.hmdb.ca/metabolites/HMDB53203
